Organism: Arabidopsis thaliana
Source: Gene Ontology annotations
Aspect: biological process
Evidence codes: IBA biological aspect of ancestor

Genes annotated directly (1):
- FAC1 (AMP deaminase, putative / myoadenylate deaminase): involved in, IBA

Further genes annotated to more specific terms (8):
- ADK1
- ADK2 (adenosine kinase 2)
- ADSS (adenylosuccinate synthase)
- APT1 (adenine phosphoribosyl transferase 1)
- APT2 (adenine phosphoribosyl transferase 2)
- APT3 (adenine phosphoribosyl transferase 3)
- APT4 (adenine phosphoribosyl transferase 4)
- APT5 (adenine phosphoribosyltransferase 5)

GO term: AMP metabolic process
The chemical reactions and pathways involving AMP, adenosine monophosphate.
Identifier: GO:0046033
Synonyms: AMP metabolism
Parent terms: is a purine ribonucleotide metabolic process; is a purine ribonucleoside monophosphate metabolic process
Child terms with annotated genes: AMP biosynthetic process (8)
